Transcription factor: ZNF20 (zinc finger protein 20)
Species: Homo sapiens
Database: ChEA3 tissue library, heart
Content: genes co-expressed with the factor in samples of this tissue

Co-expressed genes (300):
RP11-889L3.1, PF4V1, VDAC1P5, PARP1P1, REDIC1, SNRPCP3, LAT2, CPB1, MGAT5B, CTD-2369P2.10, GJB4, PINX1, CSTPP1, TSPAN10, RGS11, ZNF10, KIAA1549, CCDC162P, CCDC149, TRDMT1, NRG2, PRPS2, TMEM119, LGR6, ZNF667,
IRAG2, MAD2L1BP, CYP20A1, BROX, NCBP2AS2, RFC2, DOLPP1, FUNDC1, RUNDC1, ZNF175, SVIP, RPUSD3, ZNF335, BRCA1, DEDD2, SCLT1, PIP4K2A, LSAMP, NCK2, DNAAF5, PNPT1, UXS1, CEP120, FBXL4, ZNF641,
PLEKHG4B, LRP2BP, MYLIP, TRIM41, EFNA5, WDR41, IMPA2, MCU, TMEM168, CMIP, H2AC18, LEPR, MED16, EGR3, RNF220, PDCD5, WASF1, BRD9, REV1, MRPL4, GTF3C5, KLHL25, EMC3, NSRP1, AC240274.1,
STK4, UBE2E3, TRIP11, PDCD4, RGS18, ARHGAP10, H2BC4, SH3BGRL, NRAS, EIF2AK2, TSPAN14, STAU2, UPF1, C5orf24, NEDD8, PPM1L, PPBP, PGRMC1, ST3GAL6, AC113404.1, KNL1, MTND5P10, EMC1, FNDC3A, SENP3,
GNG11, HYCC1, KIF2A, FTH1P2, G3BP1, BTBD2, PTPRJ, ITFG1, FYTTD1, HMBOX1, ITGB3, GAN, MINK1, ALMS1, HNRNPUL2-BSCL2, BCAP29, F13A1, BIRC5, MAP3K7CL, CLOCK, ATF7, GPR22, DOCK8, TAB2, DMTN,
BEX3, TPX2, YIPF4, OST4, CAVIN2, SPNS1, FNIP2, SH3BP4, F11R, GPBP1L1, RAB6A, ZNF292, DNM1L, FAM78A, FTO, H2AZ2, GOSR1, HMGCS1, SLC44A2, LUC7L2, NFAT5, DCP2, MRPS7, BCLAF1, TUBA4A,
EIF3M, TGFB1, USP33, MATR3, MORN4, NPEPPS, RAD23B, TMEM59, RBBP4, TPR, MAPRE2, ZFAND5, TRAM1, BCL2L1, ITGA2B, RUFY1, ILF3, EIF4G3, SND1, YWHAZ, RBM20, TAX1BP1, ABL2, TXLNA, CDC5L,
XPO1, PTGS1, C3orf62, KAT6A, LARP1, HINT3, TMEM182, GNAI3, PPP1R12A, TM4SF1, YWHAQ, SAT1, EIF4EBP2, BLTP3A, VDAC3, ZC3HAV1, ZNF75A, PTEN, IQGAP1, ECE1, TLN1, ATP5MC3, CCNL1, TMSB4X, MAGED1,
ERICH3, CALM3, UBAP2L, MAPK9, SCAND3, ADCY9, MIPOL1, ADAD1P2, RP11-689E3.2, RP11-306K13.1, KRT8P27, AC000362.1, RP11-382N13.4, RP11-97F8.1, OR5AM1P, RP11-366M4.14, OR51F2, RP11-1059L18.1, RP11-500M10.1, RP11-351E7.2, RP11-478L17.1, OR51N1P, PDCL2P1, CTA-326K9.1, RP11-111A24.2,
RPA2P1, CTB-179I1.3, FAM8A5P, RP11-79J24.1, OR51S1, SOCS2P2, RP11-440D17.2, RP4-551E13.2, RP13-644M16.1, CTD-2335O3.2, AC100821.1, HSPA8P17, RP11-293G6__B.8, KB-226F1.5, OR51A6P, RP11-169I9.2, GNG10P1, RP11-643A5.1, CTD-2324A24.2, RP11-397K18.1, AC007253.1, OR51G2, OR51F1, RPS17P11, AL591704.7,
AC103563.7, RP11-2L13.1, RP11-313C15.2, CTC-394G3.1, AC114755.5, CTD-2151A2.2, PLEKHG7, RP11-813B8.2, RP6-14C6.3, CTB-113I20.1, RP11-138C24.2, RP11-475D10.5, OR52Y1P, DUTP4, RP11-303G3.9, MRPS6P4, HSPD1P21, MTND1P34, HOXD12, BRD9P1, CTC-461H2.3, KRTAP4-4, OR5M5P, RP11-135M8__A.1, RP11-215C7.3,
RP11-191H23.1, RP1-93L7.4, AC103563.2, SDAD1P3, AC136896.2, IGLVIV-59, OR51A5P, OR52J2P, RP11-332E19.1, RPL17P35, AC091069.1, TMEM248P1, RP11-51E20.1, OR51F3P, RP11-232D9.4, TRBV7-4, LL22NC03-30E12.13, RP11-580P21.1, RP11-277J24.1, NMNAT1P4, DYNLL1P6, AC002127.2, OR52A5, OR51A8P, AC137527.2
